RNA phosphodiester bond hydrolysis exonucleolytic
Homo sapiens, miEAA, miRPathDB GO Biological process mature

microRNAs (1):
- hsa-miR-3146
